RSC-type complex
Canis lupus familiaris, Gene Ontology annotations

A SWI/SNF-type complex that contains a bromodomain containing-protein, such as yeast Rsc1 or Rsc4 or mammalian PB1/BAF180. The RSC complex is generally recruited to RNA polymerase III promoters and is specifically recruited to RNA polymerase II promoters by transcriptional activators and repressors; it is also involved in non-homologous end joining.

Identifier: GO:0016586
Synonyms: PBAF complex; Polybromo- and BAF containing complex; SWI/SNF complex B
Parent terms: is a SWI/SNF superfamily-type complex
Aspect: cellular component
Evidence codes: IBA biological aspect of ancestor; IEA electronic annotation

Genes annotated directly (2):
- PBRM1 (polybromo 1): part of, IEA; IBA
- SUZ12 (SUZ12 polycomb repressive complex 2 subunit): part of, IEA
